Organism: Mus musculus
Source: Alliance of Genome Resources curated wild-type expression
Aspect: anatomical structure

Genes expressed here (2):
- Tob1 (transducer of ErbB-2.1): (TS24, immunohistochemistry) PMID:38165569
- Tob2 (transducer of ERBB2, 2): (TS22, immunohistochemistry) PMID:38165569; (TS21, immunohistochemistry) PMID:38165569; 1 more

Structure: lens germinative zone
Identifier: EMAPA:38278
Parent terms: is a lens zone
